Human adenovirus 21a 13.6 kDa protein (gene: E4)
Homo sapiens, Enrichr library Virus-Host PPI P-HIPSTer 2020

Set type: human proteins that interact, or are predicted to interact, with a virus or viral protein
Resource: http://phipster.org/

Genes (10):
- APP (amyloid beta precursor protein)
- B2M (beta-2-microglobulin)
- CD8A (CD8 subunit alpha)
- ELAVL1 (ELAV like RNA binding protein 1)
- FN1 (fibronectin 1)
- PFAS (phosphoribosylformylglycinamidine synthase)
- PSMD4 (proteasome 26S subunit ubiquitin receptor, non-ATPase 4)
- SRC (SRC proto-oncogene, non-receptor tyrosine kinase)
- SUMO2 (small ubiquitin like modifier 2)
- VCAM1 (vascular cell adhesion molecule 1)
